Experimental Colitis
Homo sapiens, Rat Genome Database disease ontology annotations

Colitis induced experimentally in laboratory animals by administration of various agents such as dextran sulfate sodium (DSS), 2,4,6-trinitrobenzene sulfonic acid (TNBS), or acetic acid. Experimental colitis can also be induced by a procedure like colon diversion or radiation treatment.

Identifier: DOID:9000099
Parent terms: is a colitis; is a Animal Disease Models
Evidence codes: IDA direct assay; IMP mutant phenotype; ISO sequence orthology

Genes annotated directly (72):
- CD68 (CD68 molecule): treatment, ISO PMID:25004394
- NFE2L2 (NFE2 like bZIP transcription factor 2): treatment, ISO PMID:22350949
- IFNGR1 (interferon gamma receptor 1): ameliorates, ISO PMID:25918247
- HAMP (hepcidin antimicrobial peptide): ISO PMID:24764672
- VEGFA (vascular endothelial growth factor A): ISO PMID:19013462
- MIR21 (microRNA 21): ameliorates, ISO PMID:23826144
- ACER3 (alkaline ceramidase 3): ISO PMID:26938296 | severity, ISO PMID:26938296
- BCL2 (BCL2 apoptosis regulator): treatment, ISO PMID:29572553
- IFNG (interferon gamma): ISO PMID:15030379; ISO PMID:27498708
- IL25 (interleukin 25): treatment, ISO PMID:19118508
- MMP9 (matrix metallopeptidase 9): treatment, ISO PMID:23323009
- BIRC3 (baculoviral IAP repeat containing 3): exacerbates, ISO PMID:26037070
- IL1B (interleukin 1 beta): treatment, ISO PMID:31175857
- ITGA4 (integrin subunit alpha 4): ISO PMID:12183646
- TNF (tumor necrosis factor): treatment, ISO PMID:21296062; ISO PMID:29572553
- ICAM1 (intercellular adhesion molecule 1): treatment, ISO PMID:10092309; ISO PMID:29572553
- IL23A (interleukin 23 subunit alpha): severity, ISO PMID:24028683
- MAPK3 (mitogen-activated protein kinase 3): treatment, ISO PMID:29037916
- TRPV1 (transient receptor potential cation channel subfamily V member 1): ISO PMID:28587873
- ATP5F1A (ATP synthase F1 subunit alpha): treatment, ISO PMID:25689466
- KL (klotho): ISO PMID:20004202
- SMAD4 (SMAD family member 4): susceptibility, ISO PMID:23090737
- IL10 (interleukin 10): ISO PMID:16982822 | treatment, ISO PMID:25727887; ISO PMID:27815529; ISO PMID:29572553
- EZH2 (enhancer of zeste 2 polycomb repressive complex 2 subunit): treatment, ISO PMID:31160593
- AKT1 (AKT serine/threonine kinase 1): treatment, ISO PMID:29572553
- FOXP3 (forkhead box P3): ISO PMID:17229795; ISO PMID:27498708 | treatment, ISO PMID:26925602; ISO PMID:28733028
- IL6 (interleukin 6): ISO PMID:16630696 | treatment, ISO PMID:16133010; ISO PMID:27096537
- CHRNA7 (cholinergic receptor nicotinic alpha 7 subunit): treatment, ISO PMID:29572553
- ACE (angiotensin I converting enzyme): treatment, ISO PMID:17342403; ISO PMID:24239644
- HMGB1 (high mobility group box 1): treatment, ISO PMID:29572553
- ITGA2 (integrin subunit alpha 2): treatment, ISO PMID:16534417
- MYD88 (MYD88 innate immune signal transduction adaptor): exacerbates, ISO PMID:25362351
- IL1RN (interleukin 1 receptor antagonist): treatment, IDA PMID:8978354
- AGER (advanced glycosylation end-product specific receptor): treatment, ISO PMID:29572553
- PDGFRA (platelet derived growth factor receptor alpha): treatment, ISO PMID:24115822
- NFKBIA (NFKB inhibitor alpha): treatment, ISO PMID:21642017
- JAK2 (Janus kinase 2): treatment, ISO PMID:29572553
- SLC11A1 (solute carrier family 11 member 1): ISO PMID:19116231
- MIF (macrophage migration inhibitory factor): severity, ISO PMID:15807847
- IL2 (interleukin 2): ISO PMID:16630696
- PDGFRB (platelet derived growth factor receptor beta): treatment, ISO PMID:24115822
- IRF9 (interferon regulatory factor 9): ameliorates, ISO PMID:25918247
- RNASEL (ribonuclease L): severity, ISO PMID:23567782
- PHEX (phosphate regulating endopeptidase X-linked): ISO PMID:16890604
- MAPK1 (mitogen-activated protein kinase 1): treatment, ISO PMID:27028006
- FGF7 (fibroblast growth factor 7): treatment, IDA PMID:10219846
- MSC (musculin): exacerbates, ISO PMID:33448336
- IL33 (interleukin 33): severity, ISO PMID:25112700 | treatment, ISO PMID:28423665
- EREG (epiregulin): ISO PMID:20498653
- PTGER4 (prostaglandin E receptor 4): treatment, ISO PMID:12100473
- KCNMA1 (potassium calcium-activated channel subfamily M alpha 1): ISO PMID:23986198
- CSF3 (colony stimulating factor 3): treatment, IDA PMID:16689657
- NPY (neuropeptide Y): treatment, ISO PMID:20533056
- MIR146A (microRNA 146a): ISO PMID:24092752
- FAS (Fas cell surface death receptor): treatment, ISO PMID:22368862
- SOCS3 (suppressor of cytokine signaling 3): treatment, ISO PMID:29572553
- RELA (RELA proto-oncogene, NF-kB subunit): treatment, ISO PMID:29572553
- TNFRSF1A (TNF receptor superfamily member 1A): treatment, ISO PMID:21296062
- ATM (ATM serine/threonine kinase): exacerbates, ISO PMID:20179206
- ADAM17 (ADAM metallopeptidase domain 17): treatment, ISO PMID:11884025
- KDR (kinase insert domain receptor): ISO PMID:19013462
- MMP2 (matrix metallopeptidase 2): treatment, ISO PMID:23323009
- SMAD3 (SMAD family member 3): ISO PMID:30064196
- CXCL8 (C-X-C motif chemokine ligand 8): treatment, IMP PMID:29655167
- SLC6A14 (solute carrier family 6 member 14): ISO PMID:17065219
- FGF10 (fibroblast growth factor 10): treatment, IDA PMID:10381813; IDA PMID:19736360; IMP PMID:23676805; 1 more
- CSF1R (colony stimulating factor 1 receptor): ameliorates, ISO PMID:23451116
- MPO (myeloperoxidase): treatment, ISO PMID:29572553
- MIR155 (microRNA 155): ISO PMID:21880981; ISO PMID:30927737 | treatment, ISO PMID:28246471; ISO PMID:28461115; ISO PMID:28752563; 1 more
- HSF1 (heat shock transcription factor 1): ISO PMID:25608526
- PIK3CG (phosphatidylinositol-4,5-bisphosphate 3-kinase catalytic subunit gamma): susceptibility, ISO PMID:20347874
- NOD2 (nucleotide binding oligomerization domain containing 2): ISO PMID:22997830

Shown not to apply (2):
- MSC : no association, ISO PMID:36848960
- ADRB3 (adrenoceptor beta 3): no association, ISO PMID:11803250
